Organism: Homo sapiens
Source: miEAA, NPInter precursor

microRNAs (2):
hsa-mir-24-1, hsa-mir-6838

microRNA set: CTC-559E9.8
